# GOBP_SERINE_FAMILY_AMINO_ACID_BIOSYNTHETIC_PROCESS

Organism: Mus musculus
Source: MSigDB 2026.2.Mm, GO biological process

serine family amino acid biosynthetic process

Members (12):
Agxt, Phgdh, Cbs, Shmt1, Shmt2, Cth, Ggt1, Psat1, Hao1, Sardh, Psph, Agxt2

Exact source: GO:0009070
